Organism: Rattus norvegicus
Source: Rat Genome Database disease ontology annotations
Evidence codes: ISO sequence orthology

Genes annotated directly (1):
- Dnajc12 (DnaJ heat shock protein family (Hsp40) member C12): ISO from OMIM; ISO from ClinVar PMID:25741868

Disease: HYPERPHENYLALANINEMIA, MILD, NON-BH4-DEFICIENT
Identifier: DOID:9004032
Synonyms: DNAJC12-RELATED CONDITION; HPANBH4; HYPERPHENYLALANINEMIA DUE TO DNAJC12 DEFICIENCY
Parent terms: is a phenylketonuria
